# Nucks1 (nuclear casein kinase and cyclin-dependent kinase substrate 1)

Organism: Mus musculus
Source: TFLink, small- and large-scale evidence

Targets (1480):
2010109A12Rik, 2310057M21Rik, 2410002F23Rik, 2810408A11Rik, 4931422A03Rik, 4933406P04Rik, 9430015G10Rik, A530084C06Rik, A930002H24Rik, AA474408, Aasdh, Abcd4, Abhd16a, Acacb, Acap2, Acd, Aco1, Aco2, Acot7, Acot9, Acp1, Actr6, Adam9, Adcy9, Adipor2,
Adnp, Adprm, Aebp2, Afdn, Afg2a, Aftph, Agap1, Agap3, Agbl3, Ago1, Ago2, Agpat2, Agpat3, Agrp, Agtpbp1, Ak2, Aldh1b1, Aldh5a1, Aldh9a1, Alg11, Alg2, Alg9, Als2, Amdhd1, Amigo2,
Amz2, Anapc4, Anapc5, Ang, Angel1, Angel2, Ankhd1, Ankrd13b, Ankrd13c, Ankrd27, Ano6, Anp32a, Anxa11, Ap1ar, Ap1s1, Ap2a1, Ap2m1, Ap2s1, Ap4b1, Apip, Apmap, Appl2, Arap2, Arf2, Arf3,
Arhgap21, Arhgap29, Arhgap39, Arhgef10l, Arhgef12, Arhgef17, Arhgef19, Arhgef7, Arid4a, Arl1, Arl16, Arl2, Arl5b, Armc6, Armc7, Arnt, Arpc4, Arrdc2, Asb1, Asb15, Ascl4, Asxl2, Atf1, Atf3, Atf6b,
Atg4b, Atn1, Atosa, Atosb, Atp2a2, Atp5f1a, Atp5f1e, Atp5po, Atp6v0e, Atp6v1a, Atp6v1c1, Atp6v1g2, Atp7b, Atpaf2, Atxn7l1, Avl9, Axin2, Azi2, Azin1, Azin2, B3galt1, Bacc1, Bach2, Bag3, Bag4,
Bag6, Bap1, Baz1b, Bcar3, Bcl2l1, Bco2, Bend7, Birc2, Birc5, Bivm, Blm, Bloc1s1, Bloc1s6, Bltp3a, Blvra, Bmp7, Borcs5, Brd3, Brd9, Brf1, Brpf1, Brpf3, Bscl2, Btrc, Ca8,
Cacybp, Cadps2, Camk2d, Camk2n2, Camta1, Caprin1, Caprin2, Capzb, Cars2, Casc3, Casd1, Catsper2, Cav2, Cbfb, Cbx1, Cbx2, Cbx4, Cby1, Ccdc137, Ccdc157, Ccdc159, Ccdc18, Ccdc32, Ccdc38, Ccdc43,
Ccdc6, Ccdc63, Ccdc77, Ccdc86, Ccna2, Ccng2, Ccnyl1, Cd59a, Cd83, Cdc16, Cdc42, Cdc42bpg, Cdc42ep1, Cdca2, Cdca3, Cdh2, Cdk10, Cdk20, Cdk4, Cdkl2, Cdkn2a, Cdkn2aip, Cdon, Cdt1, Cebpa,
Cecr2, Celf1, Cenpv, Cep152, Cep170, Cep170b, Cep19, Cep250, Cep350, Cep44, Cep57l1, Cep76, Cep83, Cep85l, Cep97, Cfap184, Cfap210, Cfap298, Cfap36, Cfap410, Cfap97, Cfl1, Cgref1, Chaf1b, Chchd5,
Chek2, Chic2, Chmp3, Chn2, Chst12, Ciao2a, Ciart, Cic, Cideb, Cip2a, Cirbp, Cish, Cited4, Clasrp, Cldn14, Clint1, Clip1, Clip2, Cln5, Cln8, Clpp, Cmc1, Cmip, Cmss1, Cnot6l,
Cnot8, Cntln, Cog6, Colec12, Commd5, Cop1, Cops7a, Coq10b, Coq8a, Coro1c, Cox17, Cox4i1, Coxfa4l3, Cpeb2, Cpeb4, Cpsf2, Cpsf4, Cpsf6, Crbn, Crebzf, Crem, Crip2, Crk, Crlf2, Csnk1g1,
Csnk2a1, Cspp1, Csrnp2, Ctbs, Ctdspl2, Cuedc1, Cul4b, Cux1, Cxcl10, Cyb561, Cyb5r1, Cyhr1, Cyp20a1, Cyp4f13, Cystm1, D630045J12Rik, Dapk3, Dbndd2, Dbnl, Dbt, Dcaf11, Dcaf5, Dclre1b, Dcp1a, Dctn6,
Dcun1d2, Ddx31, Ddx46, Ddx55, Decr1, Dennd10, Dennd1a, Dennd5b, Dennd6a, Derl3, Dgcr8, Dhcr7, Dhrs4, Dhrs7, Dhx33, Dhx35, Dhx9, Diaph2, Dido1, Dimt1, Dip2a, Dipk2a, Dixdc1, Dlat, Dlgap4,
Dna2, Dnah17, Dnai1, Dnaja1, Dnajb12, Dnajb14, Dnajb2, Dnajb4, Dnajb9, Dnal4, Dnase2a, Dnm3, Dnmt1, Dock1, Dock5, Dock7, Donson, Dop1b, Dot1l, Dpm1, Dpy19l1, Dpy19l4, Dpysl2, Dpysl5, Drc10,
Drg1, Dsg2, Dst, Dstyk, Dtwd1, Dtymk, Dus1l, Dusp12, Dusp14, Dusp23, Dusp28, Dusp3, Dut, Dxo, Dzank1, Dzip3, E2f8, Echdc1, Ecpas, Edar, Eeig2, Efcab11, Efcab14, Egln1, Egr1,
Ehd4, Eif2ak1, Eif2b3, Eif3h, Eif4a2, Eif4e, Eif4g1, Eif5a, Eif5a2, Elmo2, Elovl2, Elovl5, Elp2, Emc8, Eml5, Enho, Enpp4, Epas1, Epb41, Epb41l1, Ephx2, Epm2a, Epo, Eps15, Eps15l1,
Erap1, Erc1, Ercc4, Ercc8, Ergic1, Erlin2, Erp44, Esrra, Ets2, Etv5, Exoc4, Exosc3, Ezr, Fam110a, Fam114a1, Fam162a, Fam171a2, Fam193a, Fam219a, Fam222a, Fam227a, Fam227b, Fam234a, Fam72a, Fance,
Fbl, Fbxl14, Fbxl5, Fbxo3, Fbxo34, Fbxo45, Fbxw7, Fbxw8, Fdx2, Fem1c, Fgd4, Fgf20, Fgfr3, Fhip2a, Fhl4, Fhod1, Fhod3, Fign, Fitm2, Fkbp1a, Fkbp5, Fkbp9, Flii, Flvcr2, Fosl2,
Foxred1, Fpgs, Fra10ac1, Fstl3, Furin, Fut8, Fxr1, Fzd9, Galk2, Galns, Galnt4, Galt, Gar1, Garem1, Gas2, Gatad1, Gatad2a, Gba2, Gchfr, Gclm, Gdf9, Gdi2, Gemin7, Gfap, Gfer,
Gfra1, Ggh, Ggnbp2, Ghr, Glce, Glod4, Glul, Glyctk, Gm20390, Gm20431, Gm20441, Gm20517, Gm20695, Gm21985, Gm27021, Gm27029, Gm28042, Gm29427, Gm2a, Gm3625, Gm37988, Gm43552, Gm5464, Gm7008, Gm9955,
Gmds, Gmeb1, Gmfg, Gmppb, Gna11, Gnai3, Gnaq, Gnb1, Gnb2, Gng10, Gng7, Gnl2, Gosr1, Gosr2, Gpatch2, Gpi1, Gpr155, Gprasp3, Gprin3, Gps1, Gramd4, Grcc10, Grik4, Grk2, Grk5,
Grpel2, Gstk1, Gstp1, Gucd1, Gxylt1, H2-DMa, H2-Q10, H2-T23, H2az1, H6pd, Hacl2, Hap1, Haus3, Hdac11, Hdac5, Hdgf, Hdhd5, Hebp2, Helz, Hgfac, Hgs, Hid1, Higd1a, Hipk2, Hlcs,
Hlf, Hmgb1, Hnrnpa0, Hnrnpd, Homez, Hook3, Hp1bp3, Hpcal1, Hpf1, Hpn, Hs1bp3, Hscb, Hsd17b4, Hsp90ab1, Hspb8, Hspbap1, Hsph1, Hyal2, Icam4, Ice2, Icmt, Ier5l, Iffo2, Ifitm2, Ifnar1,
Ifnar2, Ift46, Ikbke, Il7, Inka1, Ino80b, Ints12, Ipo8, Iqank1, Irak2, Irf1, Irf8, Isg20, Isoc1, Isoc2a, Itga1, Itpr1, Itprid2, Itsn2, Ivns1abp, Jmjd7, Josd2, Jun, Kalrn, Kank2,
Kansl1, Kars1, Kat6a, Kbtbd13, Kcnh1, Kctd6, Kdelr2, Kdm2b, Kdm3a, Kdm5a, Khdc4, Kiaa0100, Kidins220, Kif11, Kiss1r, Klc2, Klf16, Klhl11, Klhl2, Klhl22, Klhl25, Kmt5a, Kpna2, Kras, Kri1,
L3mbtl3, Lamtor2, Larp1b, Larp4, Lats2, Lbr, Lcn2, Lctl, Ldb1, Letm2, Lims2, Lin37, Lmtk2, Lnpep, Lpar2, Lpcat3, Lpcat4, Lrba, Lrch3, Lrig3, Lrpprc, Lrrc46, Lrrc75a, Lsm1, Lsm10,
Lta4h, Luc7l, Lyn, Lypla1, Lysmd3, Lztr1, Mad1l1, Madd, Mafa, Mafk, Magohb, Mak, Man1a2, Man2a1, Map1lc3a, Map2k7, Map3k1, Map3k4, Map3k5, Mapk1ip1l, Mapre1, Maskbp3, Mast1, Mastl, Max,
Mbd3, Mblac2, Mboat7, Mcfd2, Mcrip1, Mcu, Med20, Meis1, Memo1, Mesd, Met, Metap1d, Mettl13, Mettl21a, Mettl25b, Mettl27, Mex3b, Mfsd12, Mgat1, Mgmt, Mgst3, Midn, Mindy2, Mitf, Mix23,
Mkks, Mkln1, Mknk2, Mllt10, Mlxip, Mmgt2, Mmp14, Mmp15, Mmp17, Mob4, Mocs3, Mogs, Mov10, Mphosph8, Mplkip, Mpnd, Mpv17l2, Mpzl1, Mrfap1, Mrm1, Mrm3, Mroh1, Mroh8, Mrpl10, Mrpl12,
Mrpl15, Mrpl18, Mrpl37, Mrpl57, Mrpl9, Mrps18a, Mrps6, Msh5, Msh6, Msi2, Msl2, Mst1, Msx1, Mt2, Mta2, Mtch2, Mtfmt, Mtfr1, Mtfr2, Mthfsd, Mtmr10, Mtmr2, Mtmr3, Mtmr4, Mtnap1,
Mtx3, Mus81, Mxi1, Myc, Myef2, Myl12a, Mylk, Myo18a, Myo1d, Myo6, N4bp2l1, Naa20, Naa60, Naa80, Nacc1, Nadk, Nanos1, Ncoa2, Ndel1, Ndrg1, Ndufa11, Ndufa5, Ndufaf2, Ndufaf3, Ndufc1,
Ndufs5, Ndufv3, Nectin2, Nectin3, Nedd4l, Nek9, Nelfb, Nelfe, Nemp1, Neurl1a, Neurl4, Nexn, Nfatc2ip, Nfatc4, Nfic, Nfil3, Nfkbil1, Nfxl1, Nfyb, Nhlrc1, Nim1k, Nin, Nipal3, Nkiras2, Nktr,
Nmd3, Nme1, Noc3l, Nop58, Nos1ap, Nr3c2, Nr4a2, Nrbp1, Nrip1, Nsf, Nsl1, Nsmce4a, Nsmf, Nsun2, Nsun4, Nsun6, Nt5c, Ntaq1, Ntpcr, Nuak1, Nuak2, Nub1, Nucb1, Nucleolin, Nudt3,
Nup107, Nup153, Nup205, Nyap1, Ogdh, Ogfrl1, Ola1, Orai2, Os9, Osbp, Osbpl1a, Oser1, Osgin1, Osgin2, Otub1, Oxct1, Oxsr1, P2rx4, P2rx5, Pacsin2, Pafah1b1, Paics, Paip1, Pals1, Pank1,
Paox, Papolg, Paqr8, Pard6a, Pbx3, Pcbd1, Pcbp4, Pcnx4, Pcsk4, Pcsk6, Pdcd10, Pdcd4, Pdcd6, Pde4d, Pde7b, Pdgfc, Pdhx, Pdia3, Pdk2, Pdlim2, Pdpk1, Pds5b, Pear1, Peds1, Pex11g,
Pfkfb2, Pgap1, Pgap2, Pgghg, Pgm2, Pgm2l1, Phc2, Phf20l1, Phf5a, Phf7, Phip, Phospho2, Phykpl, Pi4kb, Pias3, Pigx, Pigz, Pih1d2, Pik3ap1, Pik3c2b, Pip5k1c, Pitpnm1, Pkn3, Plagl2, Plcb3,
Plcg1, Plec, Plekha1, Plekha5, Plekha8, Plekhh3, Plekho2, Plpp2, Plrg1, Plxnb1, Pms2, Pnisr, Pnkd, Pnpla2, Pofut1, Pogk, Poglut2, Pold1, Pold2, Pold4, Pole, Poln, Polr1b, Polr2b, Polr2k,
Polr3d, Polr3f, Polr3g, Pop5, Pou6f1, Ppat, Ppdpf, Ppid, Ppl, Ppm1d, Ppm1g, Ppp1ca, Ppp1cb, Ppp1r13b, Ppp1r9b, Ppp2r2d, Ppp2r5a, Ppp4r2, Ppp6r1, Prdm10, Prdm15, Prdm2, Prelid3b, Prex1, Prkab1,
Prkaca, Prkar2a, Prkca, Prkcd, Prkce, Prpf39, Prpf8, Prr12, Prrg4, Psd3, Psmc3ip, Psmd11, Psme1, Psme4, Psmg2, Pspc1, Psph, Ptcd1, Ptger4, Ptges3l, Ptgr2, Ptgr3, Ptk2, Ptp4a2, Ptpn21,
Ptprg, Pwwp3a, Pxk, Pxmp2, Pxylp1, Pygl, Qki, Qrich1, R3hdm2, R3hdm4, Rab12, Rab21, Rab22a, Rab3d, Rab3gap1, Rab40b, Rab40c, Rab4a, Rab4b, Rabep2, Ralgds, Ranbp2, Ranbp6, Rap1gds1, Rara,
Rarres1, Rasal2, Rasl10a, Rassf1, Rbbp8, Rbis, Rbm26, Rbm38, Rbpj, Rccd1, Rchy1, Rcor1, Rdh5, Rdm1, Reep6, Relt, Reps1, Rere, Retreg3, Rev1, Rev3l, Rexo4, Rfng, Rfx3, Rfxap,
Rgp1, Rgs9bp, Rhbdd3, Rhbdf2, Rhbdl1, Rheb, Rhoa, Rhpn2, Ric1, Ric8b, Rictor, Rif1, Ring1, Rint1, Riox2, Rmc1, Rnase4, Rnf11, Rnf123, Rnf13, Rnf141, Rnf170, Rnf187, Rnf220, Rnf44,
Rnft2, Rngtt, Rock2, Rogdi, Rpl14, Rpl22, Rpl3, Rpl5, Rplp0, Rpn2, Rpp25l, Rprd2, Rps10, Rps13, Rps2, Rps5, Rps6ka4, Rps6ka5, Rragd, Rreb1, Rsl24d1, Rsrc1, Rtkn, Rtn4, Rtp3,
Rundc1, Rundc3a, Rusc1, Rxra, Rxrb, Rybp, S100a16, Sack1h, Sacm1l, Safb, Safb2, Samd1, Samd4, Sanbr, Sav1, Sbf1, Scaf1, Scaf11, Scaf4, Scarb2, Scly, Scn1b, Scnn1g, Sco1, Scp2,
Scrib, Scrn2, Sdccag8, Sde2, Sec11c, Sec24a, Sec31a, Sec61b, Sec62, Selenoh, Senp6, Sephs1, Septin11, Serf1, Sergef, Serpinf2, Serpini1, Sertad1, Sesn1, Set, Setd1a, Setd6, Sf3a1, Sf3b1, Sfmbt1,
Sfr1, Sft2d2, Sgms1, Sgpp1, Sgsm2, Sgta, Sh2b3, Sh2d4a, Sh3bp5, Sh3yl1, Shfl, Shld2, Shox2, Shroom3, Sigmar1, Sik3, Sil1, Sinhcaf, Sirt4, Ska3, Skic2, Skic8, Slc12a6, Slc12a7, Slc15a4,
Slc16a11, Slc17a5, Slc17a8, Slc19a1, Slc22a5, Slc25a12, Slc25a19, Slc25a25, Slc25a45, Slc30a9, Slc33a2, Slc35b4, Slc35d1, Slc38a3, Slc39a6, Slc39a7, Slc41a2, Slc43a2, Slc44a1, Slc49a3, Slc49a4, Slc4a2, Slc50a1, Slc5a3, Slc61a1,
Slc6a21, Slc75a1, Slc7a2, Slc9a5, Slc9d1, Slfn9, Slmap, Sltm, Slx4ip, Smad3, Smad4, Smad9, Smarce1, Smim14, Smim26, Smim7, Smndc1, Smo, Smpd5, Smurf2, Smyd2, Smyd3, Snrnp35, Snrnp40, Snrpd3,
Snupn, Snx1, Snx22, Snx24, Snx27, Snx30, Snx9, Socs1, Sos2, Sox6, Spast, Spata13, Spata17, Spata6l, Specc1, Sphk2, Spice1, Spop, Sprtn, Spsb2, Sptlc2, Srcap, Srd5a1, Srm, Srp68,
Srpra, Srsf10, Srsf4, Ss18l1, Ssbp1, Ssx2ip, St3gal4, St3gal5, St6galnac6, Stard5, Stat5a, Stim2, Stk11, Stpg1, Stub1, Stxbp3, Sugct, Sumo3, Supt16, Supt3, Svil, Syn3, Syncrip, Syndig1l, Syne2,
Sypl1, Sypl2, Syt12, Syt3, Tada3, Taf10, Taf1c, Taf4, Taok2, Tardbp, Tatdn2, Tatdn3, Tbc1d10c, Tceanc2, Tcp1, Tcta, Tcte2, Tdp1, Tdrd7, Tef, Tent2, Terf2, Tet2, Tet3, Tex22,
Tfam, Tfrc, Tgfbr1, Tgif1, Tha1, Thrap3, Thrb, Tigd2, Tiprl, Tirap, Tlcd1, Tle1, Tm2d1, Tm7sf3, Tmbim4, Tmbim6, Tmcc3, Tmed1, Tmed5, Tmed9, Tmem135, Tmem184a, Tmem184b, Tmem201, Tmem205,
Tmem214, Tmem259, Tmem263, Tmem270, Tmem38a, Tmem39b, Tmem51, Tmem59, Tmem63b, Tmem65, Tmem87b, Tmx4, Tnfaip8l1, Tnip1, Tnk2, Tnks2, Tor1aip1, Tpcn1, Tpd52, Tpm1, Tppp3, Tpt1, Trappc2l, Trappc8, Trf,
Trim14, Trim24, Trim27, Trim41, Trim47, Trip10, Trip13, Trip4, Trmt1, Trnau1ap, Trp53rka, Tsc22d2, Tsc22d4, Tsen34, Tsku, Tsn, Tsr1, Ttc21b, Ttc4, Tuba1b, Tubg1, Tubgcp4, Tut7, Twf2, U2af2,
Ubash3b, Ube2b, Ube2k, Ube2m, Ube2ql1, Ube3a, Ubl5, Ubl7, Ubp1, Ubr1, Ubr3, Ubr5, Ufl1, Uhmk1, Uhrf1, Ulk1, Unc119, Unc119b, Unc13a, Unc5b, Upf1, Upf2, Upf3a, Uqcc6, Uqcrq,
Usf2, Usp12, Usp18, Usp21, Usp33, Usp34, Usp4, Usp5, Usp6nl, Usp8, Uspl1, Utp14b, Utp15, Vamp3, Vamp4, Vav2, Vegfc, Vezf1, Vkorc1l1, Vmac, Vps13a, Vps26c, Vps37d, Vps45, Wars2,
Washc1, Washc4, Wdfy3, Wdpcp, Wdr4, Wdr53, Wdr55, Wdr74, Wdsub1, Whr1, Wipi1, Wtap, Xaf1, Xrcc2, Xrn1, Xylt2, Yap1, Yes1, Yipf6, Yme1l1, Yod1, Ypel1, Ypel3, Ythdf3, Ywhaz,
Zbtb1, Zbtb14, Zbtb16, Zbtb2, Zbtb21, Zbtb22, Zbtb25, Zbtb37, Zbtb46, Zbtb7a, Zbtb7c, Zc3h4, Zc3h7a, Zcchc17, Zdhhc17, Zdhhc2, Zdhhc5, Zdhhc7, Zeb1, Zer1, Zfand5, Zfhx4, Zfp113, Zfp148, Zfp213,
Zfp217, Zfp248, Zfp26, Zfp266, Zfp280d, Zfp407, Zfp423, Zfp455, Zfp523, Zfp574, Zfp597, Zfp62, Zfp623, Zfp628, Zfp687, Zfp703, Zfp746, Zfp760, Zfp786, Zfp800, Zfp809, Zfp865, Zfp963, Zfr, Zfyve1,
Zmym1, Zmym5, Znhit6, Zscan2, Zscan29
